# Protein Synthesis: Asparagine

Organism: Mus musculus
Source: SMPDB, Enrichment Map gene sets
Note: members projected from human orthologs

Genes (36):
Nars1 Rack1 Rpl11 Rpl13a Rpl17 Rpl18 Rpl18a Rpl19 Rpl22 Rpl23 Rpl24 Rpl26 Rpl32 Rpl37 Rpl39 Rpl4 Rpl7 Rplp1 Rplp2 Rps10 Rps11 Rps14 Rps15a Rps16 Rps18
Rps19 Rps21 Rps25 Rps26 Rps27 Rps3 Rps4x Rps5 Rps7 Rps9 Rpsa

Identifier: SMP0111854
